# proteosome-associated autoinflammatory syndrome 2

Organism: Homo sapiens
Source: Alliance of Genome Resources disease annotations
Evidence codes: IAGP association of genotype and phenotype

A proteasome-associated autoinflammatory syndrome that is characterized by severe inflammatory neutrophilic dermatitis, autoimmunity, and variable immunodeficiency and that has material basis in heterozygous mutation in the POMP gene on chromosome 13q12.

Associated genes (1):
- POMP (proteasome maturation protein): implicated, IAGP

Identifier: DOID:0060914
Synonyms: POMP-RELATED CONDITION; PRAAS2
Parent terms: is a autosomal dominant disease; is a proteasome-associated autoinflammatory syndrome
